GO term: determination of liver left/right asymmetry
Species: Mus musculus
Database: Gene Ontology annotations
Description: Determination of the asymmetric location of the liver with respect to the left and right halves of the organism.
Identifier: GO:0071910
Parent terms: is a determination of left/right symmetry; part of liver development
Aspect: biological process
Evidence codes: IEA electronic annotation; ISO sequence orthology

Genes annotated directly (1):
- Ccdc40 (coiled-coil domain containing 40): involved in, ISO

Genes annotated directly: involved in, IEA; ISO (5):
Ccdc39 Dnaaf1 Nphp3 Pkd2 Zic3
